# vestibular nuclei, left

Organism: Homo sapiens
Source: Harmonizome dataset Allen Brain Atlas Adult Human Brain Tissue Gene Expression Profiles
Set type: tissue
Association: gene-tissue associations by differential expression of gene across tissues
Measurement: gene expression by microarray

High expression (576):
PRX, RERGL, PTGDR2, INHBA, ILRUN, ITIH5, TIE1, SLC16A4, AQP6, CLEC1A, SLC25A28, OLFML2A, RGS5, SLC6A12, MFSD2A, GIMAP5, LAMC3, SLC2A1, TMEM204, FOXC1, NET1, MUSTN1, PLCL1, HERC2P2, CLDN5,
HIGD1B, SMC2, LOC729305, CLEC14A, SNX27, MRPL45P2, COL18A1, TPM2, KANK3, MTND4P12, TRAPPC3L, SLC7A5, NOTCH3, DOCK6, SLCO2B1, TOR4A, PLAT, OR4N3P, MFNG, ST6GALNAC1, COXFA4L2, ENG, CARD10, UTRN, MXRA5,
TBX2, SIPA1, MAB21L2, SIX1, MYH11, SLC5A4, GNPTG, GBP4, RRAS, EIF2AK1, ZFYVE19, FLT1, IFT54, OR4N2, GGT5, FGD5, FMOD, SPINK8, CNN2, IRAK3, SWSAP1, GIMAP7, NOTCH4, KCNC4, SRL,
CRIPTO, ADGRF5, VEGFC, BMP5, FHL5, GHRL, ADGRL4, TCHH, PLEKHG2, NOSTRIN, ESAM, SLC6A13, A2M, TAFA5, CASP10, SSUH2, ACSL5, ASPN, VEGFA, PTH1R, PRELP, TRPC5, RFX5, PODXL, SIPA1L2,
NME8, P2RY14, OLIG3, IL4R, FAM181B, KCNE4, RFLNA, HIC1, APOL3, MYO1A, MYLK2, LPAR6, BCL2L11, PMEPA1, DDX43, ACVRL1, NEAT1, XAF1, PNPT1, ROBO4, ITPR3, TDRD10, CERK, FER1L4, NIBAN1,
URB1, MVK, SEC14L4, IL10RB, LINC02381, FLI1, CHD6, ADCY4, ESRRG, ARMH4, WNT11, ZNF731P, WDFY4, TNS2, GIMAP8, FGR, VSTM4, FOXF2, CFH, PIAS2, ABCA6, LRRC32, ADGRA2, CYYR1, ITPRIPL2,
SLC38A5, AFDN-DT, ABCB1, TM4SF1, ATP10A, ZNF367, ITGA5, EMCN, DNAJC8, INPP5D, FHIP2B, ARHGEF16, UBA7, TMTC4, PAQR5, EMILIN2, PACS2, RBMS3, CD34, MROH7, SOD3, COBLL1, SNTG2, PGPEP1, KLHL21,
HABP4, EHF, ACTA2, SMIM10, COL1A2, NSRP1, SLC15A3, TTC7A, SOD2, CDT1, PECAM1, ANXA2R, FLJ12825, CCDC152, HYAL2, TAGLN, OSBPL5, DCN, CSRP2, CD248, MYL2, ANKRD18A, FMO3, FN1, ESRRB,
HOXB6, EDNRA, ABTB2, TACC3, CARD6, ECSCR, GUCD1, MYOZ3, MT1F, ZNF664, DLC1, GPER1, CFAP126, FAM184B, AURKA, APOL2, CCL19, TCIRG1, HLA-C, CRIP1, ASAP3, SLC4A8, TFPI, SRARP, ETS1,
CLN8, PARP9, CALD1, CASP5, HHEX, WASF2, SLC24A1, ABCG2, GADD45A, ADGRF5P2, FFAR4, FGF7, MTMR4, IL3RA, MYO9B, BCL6B, CBX2, GBA3, PPP1R14B, PLEKHG4B, EYA2, PARP14, PSMC3IP, SMOC1, CLEC2D,
BST2, PTPN21, MSRB3, EPB41L1, ELOVL7, MEX3D, LOC644450, CCDC163, HOXD3, ERG, GALNT6, F10, HOXB3, C11orf96, ESYT2, AIM2, IGF1R, FHOD3, ID1, PCDH9, HOXA4, SCML1, ST6GALNAC3, CMTM3, ADIPOR2,
TNFRSF12A, ESRRA, CERS1, STX16, DENND5A, DNAJB6, ZNF366, IRX4, ZZEF1, RTL4, WWC2, ARHGAP24, APOLD1, LZTS2, PAQR6, HTRA3, DLX3, WHRN, TRIM38, HEG1, HOXA3, SC5D, GINS4, CGNL1, ZBED1,
GNG11, MYCT1, UBAP1, HSPA12B, INHBB, TMEM119, HBA1, EPAS1, MYO1F, CEP135, LYLDT1, HOXB4, LUM, BEST1, PAX8, PLAU, PARP12, USP6NL, HSD17B7P2, FOXL2, DNAJC21, MLKL, ARLN, IFITM1, SYT15,
RASAL3, TP53INP2, SMOC2, HK2, LOC441454, UACA, ACBD5, WWC2-AS2, PIGW, CCND1, ANP32BP1, MYOF, ASB5, FLVCR1-DT, SLC1A7, SLC25A29, MIR3667HG, IFNGR1, LINC02914, MOCS1, BTNL9, PITPNA, KIF11, KANK4, DNAJC22,
TMC8, MAST2, ARHGAP42, GALNT15, HOXA5, SRGN, PPTC7, C1orf174, IFI44, KCNQ1OT1, HSD17B7, CA5A, HOXD1, PHLDA3, LAMB2, TLR6, PDCL, PMP2, FLJ21408, FLNA, USF2, S100A11, GPAT3, ADAP2, COA5,
NDE1, CEACAM1, MIR17HG, MGAT5, IGFBP7, LMO2, CCDC102A, CDA, MAFIP, SNHG14, SAMD4A, TRIM22, NCBP3, ZKSCAN1, LILRB3, RAB13, VWF, ITGA1, SLC7A14, PXDC1, UAP1L1, SLC22A3, CFHR3, VRK1, LOC646890,
MYL9, MBOAT1, HOXA7, GLRA1, SERPINB9, SPPL2C, CAPS, MTFR1, CYSLTR2, FAM194C, URB1-DT, STARD8, COLEC12, CABP7, IFI44L, NADSYN1, YBX3, USP40, TMEM63A, RHBDF2, EDN3, SLC7A2, RSPO4, PYGM, ENGASE,
TMEM63B, KCNQ1, ISCU, CA5B, HLA-E, PDGFRB, E2F7, LRRN1, CDK18, STX4, CCR3, COL6A5, ZNHIT6, TRIM56, CRIPTO3, AMD1, MYL12A, NOS3, LOC283701, POLR3D, ATP2A1, HBA2, SEMA3G, DIRC1, ELF4,
WNK1, SLC46A3, AIF1L, SACM1L, FOXQ1, ZNF165, LIMCH1, TRAK2, POU4F1, LIPE, SPP1, GPR4, OAS2, ACTMAP, CKMT2, TBC1D4, KRTAP5-8, MVB12B, ICAM2, KCNK17, OMD, DICER1, RAB7B, EFNA1, RNF144B,
CGB5, PLEKHA4, ARRDC2, PFDN1, GFAP, TRADD, CALCRL, LSS, GIMAP6, ASPRV1, BCO2, ANKRD13A, CYP3A7, GLYATL1, PREX1, CCDC9B, LGI2, TMEM191A, BMP6, TLR10, CCDC17, EMP3, GRB14, PPIC, DYNLL2,
TMEM88, TCFL5, FOXL1, MS4A6A, NUB1, NOTCH1, CD19, INA, ANXA5, ITGA8, SIKE1, EBF3, CH25H, ATP10B, PLCD3, TFEB, BGN, PDCD6IP, HRC, EIF2D, IL6R, GAB3, LDLRAD4, GATA2, UBALD2,
IFI27, IL10RA, LOC389834, FAM111A, ABCA9, MARVELD2, DACH1, HLA-DMA, PARD6G, LOC645195, HOXB2, ANO1, ARHGAP31, CARMN, HSPC081, COL9A3, PREX2, JPT2, SLC25A35, LPCAT2, SLFN11, CXCL12, ANXA3, ITGB5, ST13,
GBP2, PXK, IFIH1, CYTL1, ANGEL1, TMC6, GIGYF2, NID2, LOC401021, HRCT1, PMAIP1, CAVIN3, SEMA4D, DOCK8, BLID, FERMT1, RAMP2, ITGAX, CHRDL2, SRP14P1, KCTD7, SLC25A15, KRTAP19-2, ACY3, ITPKB,
LAMA3

Low expression (311):
ZNF419, KIFBP, CAPRIN1, LCLAT1, TMEM177, GABRG3, PEX7, USP44, TYW2, WDR17, C7orf57, SNUPN, BRINP1, ACTR3BP2, TMEM131, TSPYL3, GPR63, MAGOHB, CLDN10, DNASE1, CREG1, LOC253842, TRHDE, WSCD2, CLMB,
SLC33A1, VHLL, MTFMT, HSD17B6, POMGNT2, HNRNPLL, KRTAP1-4, DKFZp434L192, VEZT, SYCP3, DLK2, LOC100289143, PDCD6, MBD5, RGS20, TBL2, GPN2, ZNF639, KPTN, PDCD2, SHANK2, HPS6, PA2G4, NLGN2, B3GALT1,
YWHAH-AS1, ZNF239, POLD2, GABRB3, CLPP, ZNF780A, API5, AARD, PDCD2L, MIR7-3HG, MOCS3, TRIM17, WDR25, TRMT10C, ETV4, MBTPS2, METTL5, UNC5CL, MRPL44, LOC100287728, KMT2D, TRAPPC6B, RNF6, TMEM158, ZNF658,
FEM1B, PRNP, SRM, GRINA, UBE3D, MGAT2, GPM6A, RASA4CP, FAM86B3P, BBLN, NFRKB, GGA3, PLPP5, ZSWIM3, ADAMTS16, FKBP1B, UBE2I, SLC35B1, TCP10L, RPUSD1, TFCP2, ZNF329, LRRC74BNL, TM9SF2, AVPR1A,
METTL6, EPHB1, NDST2, DMC1, SLC25A14, CDC123, COPZ1, ABI1, PPP1R16A, SEC61G, PSMA6, RRAGA, ISL1, NPM3, DNAL4, AKAP7, IL33, MAP3K5, TMEM68, GPHN, EAPP, TLCD3A, RNF112, BCAS4, HDIP1,
TADA1, MORN1, SMN2, H2AC8, CNOT7, AMPD2, GRHL1, MSANTD1, MRPS23, PSG3, LINC00900, ACBD6, MCHR2, C2CD2L, HPCA, MANSC1, NOP10, QTGAL, LOC729222, FOXD4, ZNF285, DGKH, CEP76, COA6, ZNF132,
SRSF8, GABRA2, TMX3, ZNF232, ACSS1, SMIM1, BECN1, GTF2E2, TMEM205, FBXW12, ZNF793, GPR83, SMYD3, SCMH1, ANKRD46, EIF4ENIF1, MAPK12, EPB41L4A-AS1, GAP43, PNMA1, R3HDM1, LOC442517, TNNI3K, WDSUB1, GNB2,
SDHAF4, GLMN, ZUP1, RNF145, POLR3K, ZNF200, PLEKHA5, DUSP11, PPP6C, ZNF542P, MED21, SCFD1, RIN1, SFTPD, GLI4, SUV39H2, PRKG1, ADRA1A, CPN2, MRPL3, TEX10, FCRL2, ANAPC7, UQCC4, ZNF23,
PTTG1, NELL2, COG5, LINC00923, CMTR1, NEU1, GABBR1, SACK1D, TRIAP1, GPR173, ORC5, HSF2, ZNF350, CACNB3, CCL16, C2orf81, AKAP11, SNX3, UBXN2B, CXCR5, FUT5, MAPK1, DENND4A, DDX50, TIMM17B,
FAM171B, UBQLN2, LOC728739, IQCF3, TMEM59L, SRR, B3GNT1, CDC7, ENTPD6, DDOST, MPHOSPH6, RSL24D1, KAT7, H4C5, KLHL26, PSPN, MUCL1, CITED1, ZNF282, MARCHF6, KHDC1, RRP9, RPL36, RALYL, TMEM9,
EIF3E, KLHL23, PHF14, DLGAP3, CGGBP1, GOLT1B, ASPHD2, POLB, GDF10, RETREG3, CELF3, MBD4, ASH1L-AS1, CTDSPL2, ITFG1, ARL14EP, PPAT, MAP2K5, GPR21, GABRB2, SYBU, LRFN4, RBM45, UBE2S, MAGED1,
RARS1, DCTN6, CHD8, KCNH1, GABRA4, TRIM11, CENPVL1, TSNAXIP1, PDS5A, H2AC4, SRRD, MISO1, MYEF2, SEL1L3, GINS1, FBXW9, IQCC, CSHL1, G2E3, EEF1AKMT1, MTCH2, ALDOA, SLC4A4, PGLYRP2, WDR54,
UMPS, DYRK1A, SLC25A17, ACTR3B, YIPF7, ZNF121, DDX20, LONRF1, RGP1, CARMIL1, FAM185A
